# BMP receptor signaling

Organism: Mus musculus
Source: NCI-Nature Pathway Interaction Database, Enrichment Map gene sets
Note: members projected from human orthologs

Genes (39):
- Ahsg (alpha-2-HS-glycoprotein)
- Bambi (BMP and activin membrane-bound inhibitor)
- Bmp2 (bone morphogenetic protein 2)
- Bmp4 (bone morphogenetic protein 4)
- Bmp6 (bone morphogenetic protein 6)
- Bmp7 (bone morphogenetic protein 7)
- Bmpr1a (bone morphogenetic protein receptor, type 1A)
- Bmpr2 (bone morphogenetic protein receptor type 2)
- Cer1 (cerberus 1, DAN family BMP antagonist)
- Chrd (chordin)
- Ctdsp1 (CTD small phosphatase 1)
- Ctdspl (CTD small phosphatase like)
- Fst (follistatin)
- Grem1 (gremlin 1, DAN family BMP antagonist)
- Gsk3b (glycogen synthase kinase 3 beta)
- Hjv (hemojuvelin BMP co-receptor)
- Map3k7 (mitogen-activated protein kinase kinase kinase 7)
- Mapk1 (mitogen-activated protein kinase 1)
- Nog (noggin)
- Nup214 (nucleoporin 214)
- Ppm1a (protein phosphatase 1A, magnesium dependent, alpha isoform)
- Ppp1ca (protein phosphatase 1 catalytic subunit alpha)
- Ppp1r15a (protein phosphatase 1, regulatory subunit 15A)
- Rgma (repulsive guidance molecule family member A)
- Rgmb (repulsive guidance molecule family member B)
- Ski (ski proto-oncogene)
- Smad1 (SMAD family member 1)
- Smad4 (SMAD family member 4)
- Smad5 (SMAD family member 5)
- Smad6 (SMAD family member 6)
- Smad7 (SMAD family member 7)
- Smad9 (SMAD family member 9)
- Smurf1 (SMAD specific E3 ubiquitin protein ligase 1)
- Smurf2 (SMAD specific E3 ubiquitin protein ligase 2)
- Sostdc1 (sclerostin domain containing 1)
- Tab1 (TGF-beta activated kinase 1/MAP3K7 binding protein 1)
- Tab2 (TGF-beta activated kinase 1/MAP3K7 binding protein 2)
- Xiap (X-linked inhibitor of apoptosis)
- Zfyve16 (zinc finger, FYVE domain containing 16)
